Organism: Homo sapiens
Source: ChEA3 tissue library, all tissues
Content: genes co-expressed with the factor in samples of this tissue

Co-expressed genes (300):
MTCYBP16, RP3-340B19.2, NPFFR1, MICU2, BCAS4, DCAF10, LRRC57, SLC35E3, CA5A, SLC16A10, ZBTB8B, SLC19A3, PMCHL1, NDUFAF7, FAM221A, RPS6KA5, ZNF556, SLC9A7, CATSPERG, ZNF969P, MCF2L2, TRIM73, TCF23, ZNF793, CYB5R5,
TCEANC2, CENPL, TSLIG3C, GABPB2, RP11-229P13.2, AP4S1, HINFP, MPV17L, ZBTB8A, HEMK1, RP11-307A17.2, C15orf40, TERB1, SLC25A16, ZBTB25, CFAP97D1, METTL8, PHC3, ZNF713, PEX26, C5AR2, MZT1, VTI1A, NMNAT1, ZNF716,
ZNF26, SAG, CHST12, GTF2IRD2, HCAR1, WTIP, CTD-2521M24.4, TMEM192, OLA1P3, METTL2B, HELB, L2HGDH, OPA3, ACBD7, C4orf36, MTND5P11, ZNF431, HNRNPA1P54, SLC9A4, CMB9-22P13.1, RSRC1, CNOT10, PKD1L2, HERC2P5, CCDC122,
RP5-1000K24.2, GEMIN6, ORC4, AC007016.3, OPHN1, MORN3, GAPDHP59, METTL21A, RPP14, HERC2P8, UBXN2A, F2RL3, ZNF891, AC156455.2, PSPN, ZNF726, ZNF665, C2orf92, ZNF8, GAPDHP28, USHBP1, ADAMTSL3, FTO, SNRPEP6, TRIM72,
AGO3, ZNF445, RILPL1, KCNJ14, GAPDHP40, ZNF70, C2orf81, TMED10P2, ZNF382, TMEM213, GAPDHP75, XPNPEP3, GAPDHP15, GRPEL2P2, MPLKIP, ZNF506, PCDHB1, GAPDHP64, GAPDHP67, GAPDHP52, TAF8, ZNF774, SH2D3A, RP11-286N22.8, TMEM212,
OPRD1, GAPDHP61, WDPCP, SHISA9, TLCD2, P2RX5-TAX1BP3, TAS2R63P, CYP27C1, CCDC27, CYSLTR1, SLC35E4, RP11-378G13.2, GAPDHP36, GAPDHP2, ASB3, TMED10P1, GAPDHP39, RP11-347H15.2, ZDHHC24, RP11-153M7.3, NSMCE2, ZNF347, ZNF674, PIGL, PCDHA4,
KLHL33, CDKL5, USP8, RP11-347C12.3, FAM151B, SCAND2P, GAPDHP38, SPRYD4, TOGARAM2, OTUD6A, ACOT11, RP11-2I17.1, GAPDHP21, CYP20A1, ZNF791, OR7D2, ADGRD2, ZNF169, GATD1, TMEM266, SPIRE2, AP1M1, CRX, ZNF527, RPAP2,
ZNF283, FAM228B, GNRHR2, YWHAQP5, ZKSCAN3, PDE6A, AC073065.3, DISP2, CNR2, RAD51D, TBXA2R, NUGGC, TSPAN10, CLN3, ADAT2, ZNF587, GAPDHP71, PGBD4, PDE4C, ORAI2, YIPF4, ZC3H11D, RP11-1016B18.1, RP11-111M22.2, CRYBB2P1,
DAND5, TTC7B, FAABTP, TAS2R19, GAPDHP73, ZNF785, RP11-339B9.1, RDH13, IZUMO2, PPP5D1P, CYP3A5, FAM241A, AL354828.2, DRC8, ASB18, GK5, CEP43, AP006285.1, AP006285.2, NEDD4, RASGRP3, MORC4, RP11-74M13.4, SPATA6L, SLC67A2,
RP11-153I24.5, CHAF1B, SFXN2, KIAA1328, LRRC36, MANSC1, PGM5P2, CHST6, CEP295, ZNF850, ZNF273, FRK, C2CD3, INO80C, CTC-281F24.3, WHAMMP3, GRAMD4P3, GAPDHP69, FBXO48, OLA1P2, CCNB3P1, STMP1, ASPA, AC074019.2, PAAF1,
ZNF99, IGHVII-30-43, ZNF121, BTBD7P1, RBM7, CATSPER2, NKAP, MIPOL1, RP11-293I14.2, LHFPL5, INPP5B, DAPK2, ABCC9, CIAO3, MYLK3, XKR9, CFAP69, ANKS4B, PCDHA9, FAAP24, CABP4, EBPL, CLN5, ZNF554, ABHD1,
TMEM45A, STRC, RP11-252A24.2, FBXO27, RP11-586D19.1, CEACAM22P, FOXL2NB, AC110926.4, OTUD6B, MBD5, KB-1980E6.2, CFAP54, PRSS40A, INMT, SLC27A5, FAM227A, SCLY, CFAP92, INTU, FUT2, CSPG4P12, SPACA6, RP11-362F19.2, ERVMER34-1, LINC02898

Transcription factor: ZNF383 (zinc finger protein 383)
